Organism: Xenopus tropicalis
Source: Gene Ontology annotations
Aspect: biological process
Evidence codes: IBA biological aspect of ancestor

Genes annotated directly (2):
- ralgps1 (Ral GEF with PH domain and SH3 binding motif 1): involved in, IBA
- greb1 (growth regulating estrogen receptor binding 1): involved in, IBA

GO term: regulation of Ral protein signal transduction
Any process that modulates the frequency, rate or extent of Ral protein signal transduction.
Identifier: GO:0032485
Parent terms: is a regulation of small GTPase mediated signal transduction
Regulates: regulates Ral protein signal transduction
